myosin binding
Xenopus tropicalis, Gene Ontology annotations

Binding to a myosin; myosins are any of a superfamily of molecular motor proteins that bind to actin and use the energy of ATP hydrolysis to generate force and movement along actin filaments.

Identifier: GO:0017022
Parent terms: is a cytoskeletal protein binding
Child terms with annotated genes: myosin V binding (6); myosin light chain binding (2); myosin heavy chain binding (3); myosin II binding (5)
Aspect: molecular function
Evidence codes: IBA biological aspect of ancestor; IEA electronic annotation

Genes annotated directly (2):
- vezt (vezatin, adherens junctions transmembrane protein): enables, IEA
- cald1 (caldesmon 1): enables, IEA; IBA

Genes annotated directly: enables, IBA (6):
- myrip (myosin VIIA and Rab interacting protein)
- mlph (melanophilin)
- trak2 (trafficking protein, kinesin binding 2)
- trak1 (trafficking protein, kinesin binding 1)
- hap1 (huntingtin-associated protein 1)
- actc1 (actin, alpha, cardiac muscle 1)

Further genes annotated to more specific terms (15):
rab10l, rab3c, rab10, stxbp5, llgl2, spata6l, llgl1, myl9, myl12b, rab39b, rab3b, spata6, stxbp5l, rab3d, limch1
